Gene set: protein acetyltransferase complex
Species: Homo sapiens
Database: Harmonizome dataset COMPARTMENTS Curated Protein Localization Evidence Scores
Description: A complex that catalyzes the transfer of an acetyl group to a protein acceptor molecule. (Gene Ontology, GO_0031248)
Set type: cellular component
Association: protein-cellular component associations by integrating evidence from manual literature curation
Measurement: association by literature curation

Genes (83):
- NAA35 (N-alpha-acetyltransferase 35, NatC auxiliary subunit)
- NAA15 (N-alpha-acetyltransferase 15, NatA auxiliary subunit)
- NAA30 (N-alpha-acetyltransferase 30, NatC catalytic subunit)
- NAA11 (N-alpha-acetyltransferase 11, NatA catalytic subunit)
- NAA38 (N-alpha-acetyltransferase 38, NatC auxiliary subunit)
- NAA16 (N-alpha-acetyltransferase 16, NatA auxiliary subunit)
- NAA10 (N-alpha-acetyltransferase 10, NatA catalytic subunit)
- TRRAP (transformation/transcription domain associated protein)
- TAF9 (TATA-box binding protein associated factor 9)
- TAF10 (TATA-box binding protein associated factor 10)
- TAF12 (TATA-box binding protein associated factor 12)
- MEAF6 (MYST/Esa1 associated factor 6)
- TADA3 (transcriptional adaptor 3)
- KAT2A (lysine acetyltransferase 2A)
- TAF5L (TATA-box binding protein associated factor 5 like)
- ING3 (inhibitor of growth family member 3)
- KAT5 (lysine acetyltransferase 5)
- SUPT3H (SPT3 homolog, SAGA and STAGA complex component)
- EPC1 (enhancer of polycomb 1)
- KAT2B (lysine acetyltransferase 2B)
- ACTB (actin beta)
- KAT6A (lysine acetyltransferase 6A)
- KAT6B (lysine acetyltransferase 6B)
- ACTL6A (actin like 6A)
- BRPF3 (bromodomain and PHD finger containing 3)
- BRPF1 (bromodomain and PHD finger containing 1)
- ENY2 (ENY2 transcription and export complex 2 subunit)
- RUVBL1 (RuvB like AAA ATPase 1)
- RUVBL2 (RuvB like AAA ATPase 2)
- ING5 (inhibitor of growth family member 5)
- TAF6L (TATA-box binding protein associated factor 6 like)
- ATXN7L3 (ataxin 7 like 3)
- DMAP1 (DNA methyltransferase 1 associated protein 1)
- EP400 (E1A binding protein p400)
- BRD1 (bromodomain containing 1)
- TADA2A (transcriptional adaptor 2A)
- SAP130 (Sin3A associated protein 130)
- TADA1 (transcriptional adaptor 1)
- TAF7 (TATA-box binding protein associated factor 7)
- TAF6 (TATA-box binding protein associated factor 6)
- TAF5 (TATA-box binding protein associated factor 5)
- TAF4 (TATA-box binding protein associated factor 4)
- TAF2 (TATA-box binding protein associated factor 2)
- USP22 (ubiquitin specific peptidase 22)
- YEATS4 (YEATS domain containing 4)
- TAF9B (TATA-box binding protein associated factor 9b)
- ASXL2 (ASXL transcriptional regulator 2)
- MORF4 (mortality factor 4 (pseudogene))
- SUPT7L (SPT7 like, STAGA complex subunit gamma)
- BRD8 (bromodomain containing 8)
- SGF29 (SAGA complex associated factor 29)
- WDR5 (WD repeat domain 5)
- TADA2B (transcriptional adaptor 2B)
- MSL1 (MSL complex subunit 1)
- SUPT20H (SPT20 homolog, SAGA complex component)
- MSL2 (MSL complex subunit 2)
- KAT8 (lysine acetyltransferase 8)
- MSL3 (MSL complex subunit 3)
- MAP3K7 (mitogen-activated protein kinase kinase kinase 7)
- KAT14 (lysine acetyltransferase 14)
- POLE4 (DNA polymerase epsilon 4, accessory subunit)
- MBIP (MAP3K12 binding inhibitory protein 1)
- DR1 (down-regulator of transcription 1)
- YEATS2 (YEATS domain containing 2)
- EPC2 (enhancer of polycomb 2)
- POLE3 (DNA polymerase epsilon 3, accessory subunit)
- JADE3 (jade family PHD finger 3)
- JADE2 (jade family PHD finger 2)
- HCFC1 (host cell factor C1)
- JADE1 (jade family PHD finger 1)
- ING4 (inhibitor of growth family member 4)
- PHF20 (PHD finger protein 20)
- OGT (O-linked N-acetylglucosamine (GlcNAc) transferase)
- MCRS1 (microspherule protein 1)
- KANSL3 (KAT8 regulatory NSL complex subunit 3)
- KANSL2 (KAT8 regulatory NSL complex subunit 2)
- KANSL1 (KAT8 regulatory NSL complex subunit 1)
- KAT7 (lysine acetyltransferase 7)
- MRGBP (MRG domain binding protein)
- ZZZ3 (zinc finger ZZ-type containing 3)
- CREBBP (CREB binding lysine acetyltransferase)
- EP300 (EP300 lysine acetyltransferase)
- KANSL1L (KAT8 regulatory NSL complex subunit 1 like)
